# MP_ECTOPIC_OVARY

Organism: Mus musculus
Source: MSigDB 2026.2.Mm, Mammalian Phenotype Ontology

one or both of the ovaries located outside the normal pathway of descent from the lumbar region to a shallow depression on the lateral wall of the pelvis known as the ovarian fossa; the fossa usually lies beneath the external iliac artery and in front of the ureter and the internal iliac artery; ovarian maldescent may be associated with Mullerian malformations

Members (8):
- Foxc1 (forkhead box C1)
- Gli3 (GLI-Kruppel family member GLI3)
- Mks1 (MKS transition zone complex subunit 1)
- Bmp5 (bone morphogenetic protein 5)
- B9d2 (B9 protein domain 2)
- Ret (ret proto-oncogene)
- Dlg1 (discs large MAGUK scaffold protein 1)
- Tcf21 (transcription factor 21)

Exact source: MP:0011727
